# abnormal response to novel object

Organism: Mus musculus
Source: Mouse Genome Informatics, Mammalian Phenotype annotations of single-gene genotypes

altered behavioral reaction associated with exposing an animal to a novel object

Genes whose perturbation gives this phenotype (84):
- Adra1b (adrenergic receptor, alpha 1b): Adra1b<tm1Cta>/Adra1b<tm1Cta> PMID:11222061
- Aldh2 (aldehyde dehydrogenase 2, mitochondrial): Aldh2<tm1Bcgen>/Aldh2<tm1Bcgen> PMID:31815201
- Apba2 (amyloid beta precursor protein binding family A member 2): Apba2<tm1Tsuz>/Apba2<tm1Tsuz> PMID:19420255
- Arhgap44 (Rho GTPase activating protein 44): Arhgap44<Gt(RRZ340)Byg>/Arhgap44<Gt(RRZ340)Byg> PMID:26969129
- Arhgef6 (Rac/Cdc42 guanine nucleotide exchange factor 6): Arhgef6<tm1Kkut>/Y PMID:21989057
- Atp13a2 (ATPase type 13A2): Atp13a2<tm1Pjsch>/Atp13a2<tm1Pjsch> PMID:23393156
- Atp1a3 (ATPase, Na+/K+ transporting, alpha 3 polypeptide): Atp1a3<Myk>/Atp1a3<+> PMID:22025725; Atp1a3<tm1Mika>/Atp1a3<+> PMID:30071271
- Bace1 (beta-site APP cleaving enzyme 1): Bace1<tm1Pcw>/Bace1<tm1Pcw> PMID:18385378
- Cacng8 (calcium channel, voltage-dependent, gamma subunit 8): Cacng8<tm1Ran>/Cacng8<tm1Ran> PMID:34099816; Cacng8<tm1Ran>/Cacng8<+> PMID:34099816
- Cadps2 (Ca2+-dependent activator protein for secretion 2): Cadps2<tm1Tfr>/Cadps2<tm1Tfr> PMID:17380209
- Casp6 (caspase 6): Casp6<tm1.2Xen>/Casp6<tm1.2Xen> PMID:22262731
- Ccdc141 (coiled-coil domain containing 141): Ccdc141<tm1.1Ygi>/Ccdc141<tm1.1Ygi> PMID:27737934
- Cers1 (ceramide synthase 1): Cers1<tm1.1Kwi>/Cers1<tm1.1Kwi> PMID:23074226
- Chrd (chordin): Chrd<tm1Emdr>/Chrd<tm1Emdr> PMID:17634368
- Cnr1 (cannabinoid receptor 1): Cnr1<tm1Map>/Cnr1<tm1Map> PMID:9888857
- Comt (catechol-O-methyltransferase): Comt<B2i>/Comt<B2i> PMID:20618449; Comt<B2i>/Comt<+> PMID:20618449
- Cul3 (cullin 3): Cul3<em1Limi>/Cul3<+> PMID:33727673
- Dgkb (diacylglycerol kinase, beta): Dgkb<Tn(sb-lacZ,GFP)IR3.PV122Jtak>/Dgkb<Tn(sb-lacZ,GFP)IR3.PV122Jtak> PMID:22590645
- Disc1 (disrupted in schizophrenia 1): Disc1<tm1Kozo>/Disc1<tm1Kozo> PMID:21903668
- Dnmt1 (DNA methyltransferase 1): Dnmt1<em2Jiemw>/Dnmt1<+> PMID:34516921
- Efna3 (ephrin A3): Efna3<tm1Ebp>/Efna3<tm1Ebp> PMID:19592509
- Ehmt1 (euchromatic histone methyltransferase 1): Ehmt1<tm1Yshk>/Ehmt1<+> PMID:19896504
- Fmr1 (fragile X messenger ribonucleoprotein 1): Fmr1<tm1.1Ics>/Fmr1<tm1.1Ics> PMID:33692361
- Foxp2 (forkhead box P2): Foxp2<tm2.2Woen>/Foxp2<+> PMID:19490899
- Frmd5 (FERM domain containing 5): Frmd5<em#Yuw>/Frmd5<em#Yuw> PMID:38228891
- Gabrb3 (GABRB3, gamma-aminobutyric acid type A receptor subunit beta 3): Gabrb3<tm1Geh>/Gabrb3<tm1Geh> PMID:17983671
- Gprasp2 (G protein-coupled receptor associated sorting protein 2): Gprasp2<tm1.1Jpe>/Y PMID:30926797
- Gria2 (glutamate receptor, ionotropic, AMPA2 (alpha 2)): Gria2<tm1Rod>/Gria2<tm1Rod> PMID:8938126; Gria2<tm1Rod>/Gria2<tm1Rod> PMID:16042312
- Grn (granulin): Grn<tm1Blrl>/Grn<tm1Blrl> PMID:22062772
- Gsg1l (GSG1-like): Gsg1l<tm1.2Tern>/Gsg1l<tm1.2Tern> PMID:32697982
- Hfe (homeostatic iron regulator): Hfe<tm2Sly>/Hfe<tm2Sly> PMID:24439478
- Idua (iduronidase, alpha-L): Idua<tm1Clk>/Idua<tm1Clk> PMID:18022143
- Il1rapl1 (interleukin 1 receptor accessory protein-like 1): Il1rapl1<tm1.1Hesk>/Il1rapl1<tm1.1Hesk> PMID:30838762
- Kif3b (kinesin family member 3B): Kif3b<tm1Noh>/Kif3b<+> PMID:31746486
- Lrrc7 (leucine rich repeat containing 7): Lrrc7<tm1.1Mabk>/Lrrc7<tm1.1Mabk> PMID:22072671
- Lrtm2 (leucine-rich repeats and transmembrane domains 2): Lrtm2<tm1.1Jaru>/Lrtm2<tm1.1Jaru> PMID:35615067
- Mbd5 (methyl-CpG binding domain protein 5): Mbd5<Gt(Ayu21-B205)Imeg>/Mbd5<+> PMID:25001218
- Mecp2 (methyl CpG binding protein 2): Mecp2<tm1.1Meg>/Y PMID:21982370
- Mir501 (microRNA 501): Mir501<tm1Rchen>/Y PMID:35984881
- Mir592 (microRNA 592): Mir592<em1Jzhan>/Mir592<em1Jzhan> PMID:35365601
- Mto1 (mitochondrial tRNA translation optimization 1): Mto1<Gt(G019A03)Wrst>/Mto1<Gt(G019A03)Wrst> PMID:25506927
- Ncor1 (nuclear receptor co-repressor 1): Ncor1<tm1Laz>/Ncor1<tm1Laz> PMID:21228185
- Npas3 (neuronal PAS domain protein 3): Npas3<tm1Ewb>/Npas3<tm1Ewb> PMID:16190882
- Npc1 (NPC intracellular cholesterol transporter 1): Npc1<tm1Tacf>/Npc1<tm1Tacf> PMID:28167839
- Nrxn2 (neurexin II): Nrxn2<tm1Sud>/Nrxn2<tm1Sud> PMID:25423136
- Ntrk2 (neurotrophic tyrosine kinase, receptor, type 2): Ntrk2<tm2.1Tes>/Ntrk2<tm2.1Tes> PMID:23064382
- Pfn2 (profilin 2): Pfn2<tm1Wit>/Pfn2<tm1Wit> PMID:17541406
- Pgap4 (post-GPI attachment to proteins GalNAc transferase 4): Pgap4<em1Osbir>/Pgap4<em1Osbir> PMID:35151686
- Pianp (PILR alpha associated neural protein): Pianp<tm1d(KOMP)Wtsi>/Pianp<tm1d(KOMP)Wtsi> PMID:31511635
- Plppr5 (phospholipid phosphatase related 5): Plppr5<em2Gpt>/Plppr5<em2Gpt> PMID:33692754
- Pogz (pogo transposable element with ZNF domain): Pogz<em1Tnkw>/Pogz<+> PMID:32103003
- Ppp1r2 (protein phosphatase 1, regulatory inhibitor subunit 2): Ppp1r2<Gt(OST190571)Lex>/Ppp1r2<+> PMID:26558779
- Qki (quaking, KH domain containing RNA binding): Qki<qk-v>/Qki<qk-v> PMID:5955164
- Rgs14 (regulator of G-protein signaling 14): Rgs14<tm1Lex>/Rgs14<tm1Lex> PMID:20837545
- Rogdi (rogdi homolog): Rogdi<tm1.2Ics>/Rogdi<tm1.2Ics> PMID:38172607
- Rps23rg1 (ribosomal protein S23, retrogene 1): Rps23rg1<em1Ywuz>/Rps23rg1<em1Ywuz> PMID:30292394
- S100a1 (S100 calcium binding protein A1): S100a1<Gt(OST28275)Lex>/S100a1<Gt(OST28275)Lex> PMID:17045663
- Scn1a (sodium channel, voltage-gated, type I, alpha): Scn1a<em1Anord>/Scn1a<em1Anord> PMID:33910599
- Shank3 (SH3 and multiple ankyrin repeat domains 3): Shank3<tm1.1Geno>/Shank3<tm1.1Geno> PMID:30838762; Shank3<tm1.2Bux>/Shank3<tm1.2Bux> PMID:24652766; Shank3<tm1.1Pfw>/Shank3<tm1.1Pfw> PMID:24259569; 2 more
- Slc1a4 (solute carrier family 1 (glutamate/neutral amino acid transporter), member 4): Slc1a4<em2Tmg>/Slc1a4<em2Tmg> PMID:37642681
- Slc4a10 (solute carrier family 4, sodium bicarbonate cotransporter-like, member 10): Slc4a10<tm1.1Cahb>/Slc4a10<tm1.1Cahb> PMID:18165320
- Slc6a1 (solute carrier family 6 (neurotransmitter transporter, GABA), member 1): Slc6a1<tm1Mlit>/Slc6a1<tm1Mlit> PMID:23922840
- Slc6a3 (solute carrier family 6 (neurotransmitter transporter, dopamine), member 3): Slc6a3<tm2Mca>/Slc6a3<tm2Mca> PMID:11172062
- Slc6a4 (solute carrier family 6 (neurotransmitter transporter, serotonin), member 4): Slc6a4<Gt1(IRESBetageo)lLex>/Slc6a4<Gt1(IRESBetageo)lLex> PMID:16542782; Slc6a4<tm1Kpl>/Slc6a4<tm1Kpl> PMID:16542782
- Slc6a7 (solute carrier family 6 (neurotransmitter transporter, L-proline), member 7): Slc6a7<tm1Veul>/Slc6a7<tm1Veul> PMID:30177871
- Snap91 (synaptosomal-associated protein 91): Snap91<tm1.1Tmar>/Snap91<tm1.1Tmar> PMID:26412491
- Son (Son DNA binding protein): Son<em1.1Bcgen>/Son<+> PMID:38290089
- Src (src proto-oncogene, non-receptor tyrosine kinase): Src<inl>/Src<inl> PMID:26464974
- Srgap3 (SLIT-ROBO Rho GTPase activating protein 3): Srgap3<tm1.1Zi>/Srgap3<tm1.1Zi> PMID:22820399
- Ston2 (stonin 2): Ston2<tm1Vha>/Ston2<tm1Vha> PMID:23345427
- Stx1a (syntaxin 1A (brain)): Stx1a<tm1Tfuj>/Stx1a<tm1Tfuj> PMID:20576034; Stx1a<tm1Tfuj>/Stx1a<+> PMID:20576034
- Tbx1 (T-box 1): Tbx1<tm1Bem>/Tbx1<+> PMID:21908517
- Tlr3 (toll-like receptor 3): Tlr3<tm1Flv>/Tlr3<tm1Flv> PMID:20713712
- Tnc (tenascin C): Tnc<tm1Msch>/Tnc<tm1Msch> PMID:16553788
- Tph2 (tryptophan hydroxylase 2): Tph2<tm1Lex>/Tph2<tm1Lex> PMID:18923670
- Trappc9 (trafficking protein particle complex 9): Trappc9<em1Xyli>/Trappc9<em1Xyli> PMID:33208359
- Tsc2 (TSC complex subunit 2): Tsc2<tm1Djk>/Tsc2<+> PMID:25155956
- Tspan7 (tetraspanin 7): Tspan7<tm1Mpass>/Tspan7<tm1Mpass> PMID:28968657
- Tuba1a (tubulin, alpha 1A): Tuba1a<Rgsc1736>/Tuba1a<+> PMID:22101068
- Tubg1 (tubulin, gamma 1): Tubg1<tm2.1Ics>/Tubg1<+> PMID:31086189
- Uqcrc1 (ubiquinol-cytochrome c reductase core protein 1): Uqcrc1<tm1Zzuo>/Uqcrc1<+> PMID:30666338
- Vrk3 (vaccinia related kinase 3): Vrk3<Gt(YTA189)Byg>/Vrk3<Gt(YTA189)Byg> PMID:28899869
- Wasf1 (WASP family, member 1): Wasf1<tm2Jsco>/Wasf1<tm2Jsco> PMID:17215396
- Ywhaz (tyrosine 3-monooxygenase/tryptophan 5-monooxygenase activation protein, zeta polypeptide): Ywhaz<Gt(OST432062)Lex>/Ywhaz<Gt(OST432062)Lex> PMID:22124272

Further genes annotated to more specific terms (1):
- Nat8l (N-acetyltransferase 8-like)

Identifier: MP:0003461
Parent terms: is a abnormal response to novelty
Child terms with annotated genes: abnormal habituation to a novel object (1)
